# response to cold

Organism: Gallus gallus
Source: Gene Ontology annotations
Aspect: biological process
Evidence codes: IDA direct assay; IEA electronic annotation

Any process that results in a change in state or activity of a cell or an organism (in terms of movement, secretion, enzyme production, gene expression, etc.) as a result of a cold stimulus, a temperature stimulus below the optimal temperature for that organism.

Genes annotated directly (3):
- HSP90AA1 (heat shock protein 90 alpha family class A member 1): involved in, IDA (occurs in heart) PMID:23636703
- HSPA2 (heat shock protein family A (Hsp70) member 2): involved in, IDA (occurs in heart) PMID:23636703
- HSPD1 (heat shock protein family D (Hsp60) member 1): involved in, IDA (occurs in heart) PMID:23636703

Genes annotated directly: involved in, IEA (4):
- ACOT11 (acyl-CoA thioesterase 11)
- ZNF516 (zinc finger protein 516)
- TRPA1 (transient receptor potential cation channel subfamily A member 1)
- LRP11 (LDL receptor related protein 11)

Further genes annotated to more specific terms (8):
A0A8V0YN14, APPL2, CIDEA, DNAJC3, EIF2AK3, EIF2AK4, IL6, RNF34

Identifier: GO:0009409
Parent terms: is a response to stress; is a response to temperature stimulus
Child terms with annotated genes: cold acclimation (2); cellular response to cold (7)
